# Downstream signaling of activated FGFR4

Organism: Homo sapiens
Source: miEAA, miRPathDB Reactome mature

microRNAs (24):
hsa-miR-139-5p, hsa-miR-433-3p, hsa-miR-206, hsa-miR-143-3p, hsa-miR-140-5p, hsa-miR-4789-3p, hsa-miR-503-5p, hsa-miR-200b-3p, hsa-miR-543, hsa-miR-622, hsa-miR-548b-3p, hsa-miR-218-1-3p, hsa-miR-3143, hsa-miR-4632-3p, hsa-miR-376c-3p, hsa-miR-466, hsa-miR-4643, hsa-miR-27a-3p, hsa-miR-302a-5p, hsa-miR-200c-3p, hsa-miR-429, hsa-miR-126-3p, hsa-miR-7109-3p, hsa-miR-483-3p
